GO term: positive regulation of mRNA metabolic process
Species: Bos taurus
Database: Gene Ontology annotations
Description: Any process that activates or increases the frequency, rate or extent of mRNA metabolic process.
Identifier: GO:1903313
Synonyms: positive regulation of mRNA metabolism; up regulation of mRNA metabolic process; up regulation of mRNA metabolism; up-regulation of mRNA metabolic process; up-regulation of mRNA metabolism; upregulation of mRNA metabolic process
Parent terms: is a positive regulation of RNA metabolic process; is a regulation of mRNA metabolic process
Regulates: positively regulates mRNA metabolic process
Child terms with annotated genes: positive regulation of mRNA processing (12); positive regulation of mRNA catabolic process (63)
Aspect: biological process
Evidence codes: IEA electronic annotation

Genes annotated directly (1):
- UPF1 (UPF1 RNA helicase and ATPase): involved in, IEA

Further genes annotated to more specific terms (74):
AGO2, AGO3, ALKBH5, CDC73, CELF3, CNOT1, CNOT3, CNOT7, CNOT9, CPEB3, DAZAP1, DCP1A, DCP1B, DCP2, DCPS, DHX36, DIS3L2, DND1, FTO, FXR1, GTPBP1, GTSF1, LSM1, METTL14, METTL16,
MOV10, NANOS1, NANOS2, NANOS3, NCBP1, NCBP2, NUP98, PABPC1, PABPN1L, PAN2, PAN3, PARN, PATL1, PATL2, PDE12, PIWIL1, PIWIL2, PNLDC1, PNPT1, PRR5L, PUM1, QKI, RBMXL2, RC3H1, RC3H2,
RIDA, ROCK1, RPS6KB1, SAMD4B, SNW1, TARDBP, THRAP3, TNRC6A, TNRC6B, TNRC6C, TRA2B, TUT1, TUT4, TUT7, YTHDF1, YTHDF2, YTHDF3, ZC3H12A, ZC3H12B, ZC3H12D, ZC3HAV1, ZFP36, ZFP36L1, ZFP36L2
